Gene set: Cerebral cortex
Species: Mus musculus
Database: Enrichr library Allen Brain Atlas
Set type: genes expressed above or below the brain average in a brain structure
Resource: http://www.brain-map.org/

Up-regulated or higher (301):
A2ml1, Abcb6, Abcd2, Abl2, Ablim3, Acap1, Acap2, Acvr1b, Acvr2b, Adam10, Adamts19, Adamts9, Adrb1, Afap1l1, Akirin1, Alk, Alx3, Ankra2, Apln, Apold1, Arf3, Arhgef25, Arhgef7, Arl15, Arpp19,
Atoh8, Bmp1, Bmp3, C17ORF59, C17ORF96, C8ORF46, C9ORF41, Cadm2, Camk1g, Capn6, Cav2, Ccbe1, Ccdc86, Cckbr, Ccng2, Ccnt1, Cdc26, Cdc42se2, Cdh10, Cdh12, Cdhr1, Cdk2ap2, Cebpe, Celf5, Cggbp1,
Chrd, Chrnd, Cimap1c, CLEC18B, Cnksr2, Cox18, Cpa6, Creb3l4, Cry2, Csmd1, Ctnnd2, CXORF56, Cyrib, Dcbld2, Dctn6, Dcx, Hrh2, Dio2, Dkkl1, Dlgap3, Dnase1l2, Dolpp1, Dpp3, Dpp4, Dpy19l1,
Dr1, Dscaml1, Dtx4, Dusp14, Dusp3, Dusp6, Dyrk2, Echdc2, Egln1, Egr2, Egr3, Emx1, Enc1, Eomes, Epha4, Epha7, Epor, Exoc8, Extl1, Faah, Fadd, Fam124a, Fam131a, Fam171b, Fam184a,
Fat3, Fbln2, Fgf4, Fgfr1op2, Fhl2, Figla, Filip1l, Fosb, Foxn4, Frzb, Fyn, Gadd45b, Gatad2b, Gca, Gcnt1, Gdpd4, Gipc1, Gjd4, Glt8d2, Gng4, Golga4, Gopc, Gpa33, Gpd2, Gpr161,
Grin2a, Grip2, Gsc2, Hcfc2, Hecw2, Hivep3, Hmgcr, Hoxb8, Hoxc12, Hoxd12, Hpgds, Hs3st2, Ier5, Ifrd1, Il17ra, Il1rn, Ing2, Inhba, Iqgap2, Itgav, Itpa, Kank3, Kcnb1, Kcnb2, Kcnh3,
Kcnh7, Kcnj6, Kcnq5, Kdm5b, KIAA1107, Klf10, Klhdc1, Klk5, Klk9, Lama3, Lamc2, Lct, Lgr6, Limch1, Lingo1, Lipt1, Ltk, Lysmd4, Map3k10, Mapk7, Mas1, Mat2b, Mboat2, Mef2c, Hgf,
Mical2, Midn, Mmadhc, Mras, Mtmr12, Myl4, Myo9b, Ncf2, Nectin3, Neurod6, Nlk, Nmb, Arc, Nol4, Nr4a1, Ociad2, Oip5, Opn1sw, Otop2, Oxsm, Padi3, Pak5, Pak6, Papolg, Pcdh20,
Pcdha6, Pcdhb4, Pcdhgc5, Pclo, Pde8b, Pdk1, Pdzrn3, Per1, Per2, Pibf1, Pik3r1, Pitpnm2, Pknox2, Plekha2, Ccn3, Plxnd1, Polr3h, Ppfibp1, Ppid, Prex1, Prickle1, Prpf39, Ptges2, Ptgs2, R3hdm1,
Rasa2, Rasal2, Rb1, Rbm7, Rock2, Ros1, Rragd, Rtn4rl2, Sall1, Samd7, Satb2, Scube1, Septin1, Septin8, Serpinc1, Sidt1, Slc10a7, Slc16a8, Slc27a5, Slc39a1, Slc60a1, Slc9a2, Slc9a9, Smtnl1, Smyd5,
Snai1, Sp3, Sp8, Spink8, Spry2, Srpx, Srsf6, Sstr4, St14, Stard3, Stard8, Stx1a, Susd5, Syt16, Taf1a, Tbc1d30, Tbr1, Tcf4, Tcof1, TCTE3, Thpo, Thrb, Tmem132d, Tmem198, Tmem247,
Tmem63c, Tnfrsf11a, Tnnc1, Tnrc6c, Trak2, Trim11, Tspan5, Ttc9b, Tyrp1, Ubtd2, Utp25, Vipr1, Vopp1, Vps4b, Vps8, Wnt10a, Xkr7, Xrcc3, Yy1, Zbtb16, Zdhhc8, Zeb2, Zfp281, Zfp697, Zmynd15,
ZNF43

Down-regulated or lower (300):
Zfp423, Edil3, Slc18a2, Gatm, Asl, Hmga1, Sv2c, Ebf3, Abcc2, Tcf7l2, Oprm1, Kcng4, Etfrf1, Fgfr2, Resp18, Gjb6, P2rx6, Ptgds, Adamts2, Wnt2b, Plod1, Gpx3, Abca2, Otp, Ece2,
Mtss1, Fzd8, Gpr137, Glra2, Nit2, Ngfr, Zfp521, Slc29a1, Htr1b, Clic6, Peg10, Ndrg2, Dtd1, Lrig1, Gabrg1, Adipor2, SERPINB1, Odf4, Baiap3, Dpysl5, Hepacam, Vwf, KIAA0930, Ttyh2, Ankrd55,
Ldlr, Ndn, Coq7, Ubfd1, Stard9, Opalin, Plekhh1, Anln, Orc3, Tulp4, Lhx5, Nherf2, Rec8, Map2k6, Echs1, Rasgrp3, Tmbim1, Nsmaf, S100a16, N4bp2, Ltbp3, Pcolce2, Mmel1, Rbms3, Paip2b,
Zfhx3, Hspb8, Scg2, Plekhg3, Lgals8, Zcchc12, Slc38a1, Isl1, M6pr, Arl2, S100b, Elovl1, Pofut2, Ecel1, Inpp5f, Rnf13, Esyt1, Gpr37, FAM127A, Cachd1, B3galt5, Ankrd24, Ugt8a, Plp1, Mtrr,
Snx22, Nrbp1, Kctd9, Il22ra1, Prdx1, Dennd1b, Clgn, Zdhhc20, Plcd1, Itgb1bp1, Pnpo, Mrap2, Bcan, Calb2, Txnip, Maob, Fnta, Wscd1, Ddt, Ankrd34b, Qki, Calcr, Hjurp, Cmtm5, Pigt,
Cast, Aldh1a2, Lpin1, Dlk1, Galr1, F2r, Slc6a11, Prr18, Glra1, Acly, Cstb, Optn, Slc10a4, Rgs10, Dhrs13, P2rx5, Fnbp1, Rhog, Carmil3, Vat1l, Tnrc6a, Pcsk1n, Sparc, Itih3, Cldn11,
Slc39a14, Cd83, Aldh1l1, Prrx2, Bcam, Pgm1, Ctnna3, Gbx2, Gjc3, Clcn5, Fads6, Fgfr3, Klf7, Nrsn2, Rps24, Rpn2, Jkamp, Osbpl9, Sema4g, Dbi, Eif5a2, Samhd1, Trip4, Tsc22d4, Anxa5,
Nova1, Tacr3, Carhsp1, Cct8, Csrp1, Slc2a5, Atp11a, Ca2, Ndrg1, Nefh, Pcdha7, Adam11, Slbp, Mbp, Kank4, Crlf2, Arhgap36, Gpld1, Mag, Btd, Ssr1, Isyna1, Qdpr, Unc5b, Ephb1,
Entpd3, Polr2m, Syt2, Tjp3, Ciao1, Arl10, Slc8a3, Esrrg, Atp13a4, Slc6a9, Arrdc1, Arrdc3, Panx2, Gltp, Glul, Slc4a9, Col15a1, Pacs2, Aspa, Tpra1, Hcrtr1, Ttc39a, Ublcp1, Mobp, Rab3il1,
Akap12, Pdk3, Mog, Sema6d, Tmem63a, Srprb, Abat, Tspan6, Amy2b, Ndufs1, Prr5l, Tfpi, Slc17a6, Sox10, Acyp2, Bend6, Ache, Insig1, Psat1, Lrsam1, Arhgef40, Tppp3, Kndc1, Sgpp2, Hs6st2,
Hopx, Vat1, Olig1, Aldoc, Gkap1, Kat2b, Map4k2, Pmp22, Antkmt, Grb10, Endod1, Tmem106c, Gabrq, Apeh, Atp1a2, Maged2, Podxl2, Tspan2, Efemp2, Hcn2, Fgfr1, Irx2, Epha8, Msto1, Crebl2,
Rit2, Evi2a, Slc4a2, Oprl1, Aqp4, Fa2h, Cd99l2, Calcb, Col11a1, Selenop, Septin4, Plcd4, Cryab, Igdcc4, Minar1, Glra4, Magel2, Cd81, Ret, Kctd8, Daam2, Elovl5, Gsn, Cacna2d2, Nxph4
